snoRNA binding (GO:0030515)
Mus musculus, miEAA, GO Annotations indirect mature

microRNAs (21):
- mmu-miR-759
- mmu-miR-546
- mmu-miR-1195
- mmu-miR-124-3p
- mmu-miR-466q
- mmu-miR-340-5p
- mmu-miR-127-3p
- mmu-miR-654-3p
- mmu-miR-139-5p
- mmu-miR-3961
- mmu-miR-5106
- mmu-miR-5135
- mmu-miR-329-3p
- mmu-miR-804
- mmu-miR-665-3p
- mmu-miR-742-3p
- mmu-miR-468-3p
- mmu-miR-362-3p
- mmu-miR-1901
- mmu-miR-3082-5p
- mmu-miR-3089-5p
